FEZ2 (Homo sapiens): relations recorded in curated interaction databases

FEZ2 interacts with ADAMTS4 (BioGRID) [PMID 33961781]; APP (IntAct) [PMID 32814053]; ATXN1 (IntAct) [PMID 32814053]; ATXN3 (IntAct) [PMID 32814053]; BRD1 (BioGRID) [PMID 16484223]; C2CD4B (BioGRID) [PMID 33961781]; CLASP2 (BioGRID) [PMID 16484223]; CUL3 (BioGRID) [PMID 35563538]; DCTN1 (IntAct) [PMID 32814053]; DIRAS3 (IntAct/BioGRID) [PMID 26186194, 28514442]; DNM2 (IntAct) [PMID 32814053]; DRAP1 (BioGRID) [PMID 16484223]; EGLN3 (BioGRID) [PMID 26972000]; FEZ1 (BioGRID/HPRD) [PMID 16484223]; HTT (IntAct) [PMID 32814053]; KIF1B (IntAct) [PMID 32814053]; KIF6 (IntAct/BioGRID) [PMID 26186194, 28514442, 33961781]; KPNA2 (BioGRID) [PMID 21988832]; MRPS7 (IntAct/BioGRID) [PMID 28514442, 33961781]; NEK1 (BIND/IntAct/BioGRID/HPRD) [PMID 14690447]; PDCD7 (BioGRID) [PMID 16484223]; PINK1 (IntAct) [PMID 32814053]; PPM1B (IntAct/BioGRID) [PMID 28514442, 33961781]; PRKCZ (BioGRID/HPRD) [PMID 14697253]; PRKN (IntAct) [PMID 32814053].
FEZ2 interacts with PRPS1 (IntAct) [PMID 32814053]; PSEN1 (IntAct) [PMID 32814053]; RAB3GAP1 (BioGRID) [PMID 16484223]; RAI14 (BioGRID) [PMID 16484223]; RANBP1 (BioGRID) [PMID 35271311]; SAP30L (BioGRID) [PMID 16484223]; SCOC (IntAct/BioGRID) [PMID 16484223, 28514442, 32296183, 33961781]; SMC3 (BioGRID) [PMID 16484223]; SMN1 (IntAct) [PMID 32814053]; SMN2 (IntAct) [PMID 32814053]; SNCA (IntAct) [PMID 32814053]; SNX27 (BioGRID) [PMID 34315543]; TBC1D25 (BioGRID) [PMID 16484223]; TEDC2 (BioGRID) [PMID 16484223]; TLK2 (BioGRID) [PMID 16484223]; TRIM25 (BioGRID) [PMID 29117863]; TRMT2A (IntAct/BioGRID) [PMID 28514442, 33961781]; TTI1 (BioGRID) [PMID 33961781]; TTR (IntAct) [PMID 32814053]; WFS1 (IntAct) [PMID 32814053]; WWC1 (BioGRID) [PMID 16484223]; ZDHHC17 (IntAct/BioGRID) [PMID 24705354]; ZNF251 (BioGRID) [PMID 16484223].